Organism: Homo sapiens
Source: Enrichr library GO Molecular Function 2026
Set type: genes annotated to a Gene Ontology molecular function
Resource: http://www.geneontology.org/

Genes (9):
SLC32A1, SLC6A13, SLC6A11, SLC6A8, SLC6A12, SLC7A14, SLC6A1, SLC6A6, NHERF1

Gene set: Gamma-aminobutyric Acid Transmembrane Transporter Activity (GO:0015185)
